FOXN2 (Homo sapiens): relations recorded in curated interaction databases

FOXN2 interacts with BMP7 (BioGRID) [PMID 30663414]; BTRC (IntAct/BioGRID) [PMID 25609649, 28514442, 29396548, 33961781]; DHX16 (BioGRID) [PMID 33961781]; ELAVL1 (BioGRID) [PMID 19322201]; FBXW11 (IntAct/BioGRID) [PMID 25332235, 25609649, 28514442, 33961781]; FLT1 (IntAct) [PMID 31585087]; FOXA2 (IntAct/BioGRID) [PMID 25609649]; GSTP1 (IntAct) [PMID 31585087]; HCFC1 (IntAct/BioGRID) [PMID 25609649]; PARD3 (IntAct) [PMID 15782111]; PARD6A (IntAct) [PMID 15782111]; PCBP1 (BioGRID) [PMID 28963376]; PCNX4 (IntAct) [PMID 31585087]; PSMD8 (IntAct/BioGRID) [PMID 25609649]; RFX1 (IntAct/BioGRID) [PMID 25609649, 28514442, 33961781]; RFX2 (IntAct/BioGRID) [PMID 28514442, 33961781]; RIOK2 (BioGRID) [PMID 33961781]; RPS6KA3 (BioGRID) [PMID 29396548]; RUFY1 (IntAct) [PMID 31585087]; SKP1 (IntAct/BioGRID) [PMID 25609649]; STAT5B (IntAct) [PMID 31585087]; UBC (BioGRID) [PMID 17550899]; USP14 (IntAct) [PMID 31585087]; USP7 (BioGRID) [PMID 21845734].